# ZNF548 (zinc finger protein 548)

Organism: Homo sapiens
Source: ChEA3 tissue library, upper GI
Content: genes co-expressed with the factor in samples of this tissue

Co-expressed genes (300):
AC083873.4, ACY3, SIRT4, RPS23P9, DND1, LSM3P5, MTND2P22, MTND2P18, HNRNPA1P67, RP11-350E12.5, KDM4D, LSM1, FAR2P3, VAV1, FRG1CP, LCE2B, MAPKAPK5, TRIM45, RSL24D1P8, OR7E154P, CCNB2P1, KIAA1143, ARHGAP18, ANKS1A, CAV3,
DNAL4, CTAGE15, EXOC5, PNRC1, RP11-196I18.3, RP11-369G6.2, SALL4P5, DPP4, CSRNP2, RP11-481E4.1, PRR23C, AKAP17A, TMEM163, GALNT4, UMPS, KCNG4, PDIA4, RP11-777F6.3, AC010287.1, ADRA1A, RNF39, OXTR, RP11-641C17.2, LRP11, PRPS1,
NBN, RP5-827C21.1, RP11-632K20.7, NUP155, CTAGE4, DACH1, RBFOX1, GPR20, RP3-520B18.1, GOLT1B, CYTH2, MYLK3, RPL17P22, RP11-159H3.1, QTRT1, LZIC, AC091492.2, CYP21A1P, NAP1L1P3, WI2-89927D4.1, VAX1, RPS7P5, RIDA, SNX10, ETF1P2,
ZSCAN2, SNX15, RPL36AP26, OGA, RSBN1L, CNPY1, RNF170, SSX1, LGSN, RP11-542C16.2, CACNA1F, RP11-686D22.3, FOXP2, PDE6A, GDAP1L1, ZFP42, SNX8, EXOG, ST6GALNAC3, LRRK2, ASPA, BPTF, AC007906.1, HNRNPLL, SSBP1,
RPL17P33, ZNF385B, NDUFA6, AC141586.5, RP11-29O13.1, CD3G, PCYT1B, FKBP15, RPL13P6, ORMDL3, AC002310.17, CGNL1, SLC22A9, PSMD12, LIN7B, IFT80, CTC-260E6.9, TYW1B, CTD-2369P2.10, ASB9, RNF187, RP11-333E13.4, RP3-417G15.1, DNAJB9, GINS3,
ROM1, PHKG1, PHF12, UPF3AP3, FYRD1, NUS1, SOWAHC, GRAMD1A, PPP2R3A, RCN2, MEX3A, CLIC2, SGSM1, ATP11C, MAP3K7, RP11-12A20.6, PICK1, COX18, SULF1, ALKBH6, SUMF1, RP4-778K6.1, CYP4F62P, EIF5AL1, CADM2,
HSF2, ATP5F1AP10, RP11-553N16.1, PPP2R2D, GRM3, BRINP3, TEFM, CNTN2, GABRA4, CNR2, ZNF398, GNG2, UNGP1, PTK7, PDP2, HCK, SEM1, NACA2, DCDC2, ZNF891, PLAAT1, PLVAP, CWC27, UBA3, PPP1R3B,
COQ6, ENSA, STAM2, TLE4, RP13-608F4.5, SEC63P1, LGI1, PVRIG, ABCB5, GOLGA6L7, LIX1L, PGBD2, RPS21, SLC2A13, PRCD, NBPF3, RP11-364B6.2, RP11-167N24.3, AC023491.2, RNF168, NDUFB4, SRRT, STRN3, POGK, ZNF101,
HS6ST2, TMCO5B, LYST, ANGEL2, AASDH, MTND4LP5, AL645728.1, ZNF514, CT45A7, CYRIB, PDS5B, ATXN1, ALG10B, C19orf73, TRIP6, AEBP2, CCN1, RCBTB2, ZMYND19, OR13I1P, CRY1, RBMS1, UBQLN4, VSTM4, TXNP3,
APOBEC3C, PLPP5, GPRASP1, LETMD1, C9orf72, TRIM63, NAP1L6P, STRADA, BIN3, NPIPP1, NRTN, HOMER3, SBDSP1, CHKA, PCDHB12, PTMAP4, ZNF185, MGAT2, NAALADL2, RP11-190G13.4, CA5B, RHOH, TXNRD2, ROCK2, LENG1,
CCDC180, BRF2, EFNA5, NSUN5P2, RP4-700A9.1, RP11-353H3.1, CTD-2568A17.1, RP11-50D9.1, RSRP1, SHISA5, SERPING1, C1GALT1, AP000619.5, DDX39A, ALG9, ECH1, SEMA5A, RP11-169K16.8, PIMREG, RIPOR1, RP4-633I8.3, CHD9, FSD1L, CNKSR3, RP11-468E2.4,
ZNG1B, AIMP1, EDIL3, RP11-429A20.2, CD99, ZNF14, MBNL2, HNRNPA0, FAM180B, PDILT, DASS-23B5.1, L1TD1, SPCS1, FBH1, SPHK2, HES1, PAFAH1B3, PRDX3, C2orf68, MYOZ3, PYROXD1, NCK2, RP11-115L11.1, RPL23, PCDH17
